Relations of Homo sapiens DNTT in curated interaction databases, through Pathway Commons

DNTT interacts with ABTB2 (BioGRID/HPRD) [PMID 18429817]; AGPAT1 (HPRD) [PMID 15174051]; APOA1 (IntAct/BioGRID/HPRD) [PMID 15174051]; APOC1 (HPRD) [PMID 15174051]; APOC3 (HPRD) [PMID 15174051]; C1QA (HPRD) [PMID 15174051]; C1QC (HPRD) [PMID 15174051]; CLU (HPRD) [PMID 15174051]; CNMD (HPRD) [PMID 15174051]; CP (HPRD) [PMID 15174051]; CTSL (HPRD) [PMID 15174051]; CUL3 (BioGRID) [PMID 18429817]; DNTTIP1 (BioGRID/HPRD) [PMID 11473582]; DNTTIP2 (BioGRID/HPRD) [PMID 12786946]; FAM83C (HPRD) [PMID 15174051]; FGA (HPRD) [PMID 15174051]; FN1 (HPRD) [PMID 15174051]; IGKC (HPRD) [PMID 15174051]; KRT1 (HPRD) [PMID 15174051]; KRT16 (HPRD) [PMID 15174051]; KRT9 (HPRD) [PMID 15174051]; MACF1 (HPRD) [PMID 15174051]; MEI4 (IntAct/BioGRID) [PMID 32296183]; MOCOS (HPRD) [PMID 15174051]; MYC (BioGRID) [PMID 32140074].
DNTT interacts with NLRP1 (HPRD) [PMID 15174051]; PCNA (BioGRID/HPRD) [PMID 11554927]; PDE4B (HPRD) [PMID 15174051]; POLR3G (HPRD) [PMID 15174051]; PRPF19 (BioGRID/HPRD) [PMID 12960389]; PTBP1 (IntAct/BioGRID) [PMID 30021884]; PTPN5 (HPRD) [PMID 15174051]; QDPR (HPRD) [PMID 15174051]; RABEPK (HPRD) [PMID 15174051]; REL (IntAct/BioGRID) [PMID 25416956]; SAFB2 (HPRD) [PMID 15174051]; SERTAD3 (HPRD) [PMID 15174051]; SETX (HPRD) [PMID 15174051]; TCF4 (IntAct/BioGRID) [PMID 32296183]; TNS3 (HPRD) [PMID 15174051]; TREH (HPRD) [PMID 15174051]; TTR (HPRD) [PMID 15174051]; TXNDC2 (HPRD) [PMID 15174051]; XRCC6 (BioGRID/HPRD) [PMID 10570175]; ZBTB33 (HPRD) [PMID 15174051].
DNTT is in a complex with DNTTIP2 (CORUM) [PMID 12786946]; H2AC20 (CORUM) [PMID 12786946]; H2BC21 (CORUM) [PMID 12786946]; H3C1 (CORUM) [PMID 12786946]; H3C10 (CORUM) [PMID 12786946]; H3C11 (CORUM) [PMID 12786946]; H3C12 (CORUM) [PMID 12786946]; H3C2 (CORUM) [PMID 12786946]; H3C3 (CORUM) [PMID 12786946]; H3C4 (CORUM) [PMID 12786946]; H3C6 (CORUM) [PMID 12786946]; H3C7 (CORUM) [PMID 12786946]; H3C8 (CORUM) [PMID 12786946]; H4C1 (CORUM) [PMID 12786946]; H4C11 (CORUM) [PMID 12786946]; H4C12 (CORUM) [PMID 12786946]; H4C13 (CORUM) [PMID 12786946]; H4C14 (CORUM) [PMID 12786946]; H4C15 (CORUM) [PMID 12786946]; H4C16 (CORUM) [PMID 12786946]; H4C2 (CORUM) [PMID 12786946]; H4C3 (CORUM) [PMID 12786946]; H4C4 (CORUM) [PMID 12786946]; H4C5 (CORUM) [PMID 12786946]; H4C6 (CORUM) [PMID 12786946].
DNTT is in a complex with H4C8 (CORUM) [PMID 12786946]; H4C9 (CORUM) [PMID 12786946].